Organism: Homo sapiens
Source: miEAA, miRTarBase mature

microRNAs (1):
hsa-miR-335-5p

microRNA set: GNG8
